Organism: Homo sapiens
Source: Enrichr library Rare Diseases GeneRIF Gene Lists
Set type: genes associated with a disease
Resource: https://www.ncbi.nlm.nih.gov/gene/about-generif

Genes (20):
B3GLCT, COL4A1, CRYGC, CYP1B1, DNAJB1, FOXC1, FOXD3, FOXE3, GJA1, GJA8, MAF, NR2E1, PAX6, PITX2, PITX3, POMT2, SHOX, SOX3, TGFBI, TYR

Set: Peters anomaly
